Organism: Mus musculus (genes given as human orthologs)
Source: Harmonizome dataset ENCODE Transcription Factor Binding Site Profiles
Set type: transcription factor binding site profile
Association: gene-transcription factor binding site profile associations by binding of transcription factor near transcription start site of gene in cell line
Measurement: transcription factor DNA-binding by ChIP-seq

Genes (2165):
AACS, AARD, AASDH, AASDHPPT, ABCB10, ABCB4, ABCB6, ABCB8, ABCB9, ABCC10, ABCC12, ABCE1, ABCF3, ABCG4, ABHD12, ABHD16B, ABHD2, ABI1, ABRAXAS1, ACADM, ACADVL, ACAP2, ACAP3, ACAT2, ACBD4,
ACBD5, ACBD7, ACCS, ACD, ACE, ACER2, ACER3, ACHE, ACKR2, ACKR5, ACO2, ACOD1, ACOT13, ACOT8, ACOT9, ACOX3, ACRBP, ACSL3, ACSS1, ACSS2, ACTA1, ACTB, ACTG1, ACTL7A, ACTN2,
ACTR1A, ACTR2, ACTR3, ACTR6, ACTR8, ACYP2, ADAD2, ADAM10, ADAM15, ADAM1B, ADAM9, ADAMTS12, ADAMTS16, ADAMTSL5, ADAT3, ADCY5, ADCY6, ADCY7, ADD1, ADD3, ADGRD1, ADGRE1, ADGRF2P, ADGRG3, ADGRV1,
ADISSP, ADK, ADNP, ADNP2, ADORA1, ADORA2B, ADPGK, ADPRHL1, ADRA1B, ADRA2A, ADRA2C, ADRB2, ADRM1, ADSS1, AFF1, AFG3L2, AGAP3, AGBL1, AGBL5, AGFG1, AGO1, AGO2, AGO3, AGO4, AGPAT1,
AGPAT5, AGRN, AGTR1, AHCTF1, AHCYL1, AHCYL2, AHSA2P, AIMP2, AIP, AJM1, AKAP11, AKAP19, AKAP3, AKAP7, AKAP8L, AKT1, AKT1S1, ALAD, ALDH1L1, ALDH2, ALDH3A2, ALDH4A1, ALDH6A1, ALDH9A1, ALDOA,
ALDOC, ALG11, ALG12, ALG2, ALKBH5, ALKBH7, ALOX5, ALOX5AP, ALOXE3, ALPI, ALPL, AMD1, AMD1P2, AMDHD1, AMDHD2, AMH, AMIGO3, AMMECR1L, AMN, AMZ2, ANAPC10, ANAPC16, ANAPC5, ANAPC7, ANGPT1,
ANGPTL6, ANGPTL8, ANKFY1, ANKLE1, ANKMY2, ANKRD10, ANKRD11, ANKRD12, ANKRD16, ANKRD23, ANKRD24, ANKRD26, ANKRD33, ANKRD33B, ANKRD34A, ANKRD37, ANKRD40, ANKRD49, ANKRD61, ANKRD63, ANKRD9, ANLN, ANO6, ANO7, ANP32A,
ANP32E, ANTKMT, ANTXRL, ANXA5, ANXA6, ANXA7, AOC3, AOX1, AP1M1, AP1M2, AP1S2, AP2A2, AP3M1, AP4S1, AP5Z1, APAF1, APBA2, APBB1IP, APEX1, APLP2, APOB, APOBEC4, APPBP2, AQP1, AQP12A,
AQP8, AQP9, ARF4, ARFGAP2, ARHGAP17, ARHGAP19, ARHGAP21, ARHGAP23, ARHGAP27, ARHGAP33, ARHGAP40, ARHGAP45, ARHGDIA, ARHGDIG, ARHGEF15, ARHGEF25, ARHGEF4, ARID2, ARID4A, ARIH1, ARL15, ARL4C, ARL4D, ARL5C, ARL6IP1,
ARL6IP4, ARL8A, ARL9, ARNT, ARPC2, ARPC5, ARPC5L, ARRB1, ARRDC2, ARRDC3, ARSG, ASAP3, ASB1, ASB15, ASB6, ASCC1, ASIC1, ASIC3, ASIC4, ASNS, ASNSD1, ASPDH, ASPHD2, ASPM, ASPSCR1,
ASRGL1, ASXL1, ASXL2, ASXL3, ATF2, ATF3, ATF4, ATF5, ATF6, ATF7, ATF7IP, ATG10, ATG2A, ATG4B, ATIC, ATL1, ATM, ATN1, ATOSA, ATP11B, ATP11C, ATP13A3, ATP1A1, ATP1A3, ATP1B2,
ATP2A3, ATP2B1, ATP2C1, ATP4A, ATP5F1A, ATP5F1D, ATP5F1E, ATP5IF1, ATP5MG, ATP5PB, ATP5PD, ATP6AP1, ATP6AP2, ATP6V0B, ATP6V0C, ATP6V1A, ATP6V1B1, ATP6V1E1, ATP7B, ATP8A1, ATRNL1, ATXN1, ATXN2, ATXN7L3, AURKA,
AURKAIP1, AURKB, AXIN1, AZIN1, B3GALNT2, B3GALT4, B3GALT5, B3GALT6, B3GAT1, B3GAT3, B3GLCT, B3GNT3, B3GNT9, B4GALNT1, B4GALNT2, B4GALT1, B4GALT2, B4GALT3, B4GALT7, B9D2, BABAM2, BACH1, BAG6, BAIAP2, BAIAP2L2,
BANP, BARD1, BAX, BAZ1A, BAZ2A, BBC3, BBIP1, BBLN, BBS2, BBX, BCAS2, BCAS3, BCAT2, BCCIP, BCL2L11, BCL2L13, BCL7B, BCLAF1, BCLAF3, BDH1, BEST3, BET1L, BFAR, BICRA, BID,
BIRC5, BIRC6, BKGD, BLM, BLOC1S4, BLOC1S5, BLTP1, BLVRA, BLVRB, BMAL1, BMP10, BMP2K, BNIP3, BNIP3L, BNIP5, BOLA1, BORCS6, BPHL, BPIFB2, BPIFB4, BPNT2, BPTF, BRCA1, BRCA2, BRCC3,
BRD10, BRD2, BRD3, BRD4, BRD7, BRD9, BRF1, BRI3, BRME1, BRMS1L, BRPF3, BSCL2, BSDC1, BSG, BSND, BTAF1, BTBD16, BTBD17, BTBD6, BTBD8, BTBD9, BTD, BTF3L4, BTG1, BTG2,
BTK, BTNL10P, BTNL2, BUB1B, BUD31, BZW2, C11orf24, C11orf68, C11orf71, C11orf97, C12orf57, C12orf60, C14orf180, C15orf40, C15orf61, C16orf54, C17orf100, C17orf107, C17orf58, C17orf67, C18orf32, C19orf25, C19orf53, C1orf21, C1orf35,
C1orf50, C1orf56, C1RL, C22orf23, C2CD5, C2orf72, C3orf70, C5orf22, C6orf120, C6orf62, C7orf25, C7orf57, C8G, C8orf76, C8orf82, C9orf43, CA1, CA2, CABLES2, CABP4, CABP5, CABYR, CACFD1, CACNB3, CACNG1,
CAGE1, CALHM2, CALM1, CALM2, CALM3, CALR, CALU, CAMK2A, CAMKK1, CAMKV, CAMLG, CAMSAP1, CAMSAP3, CANT1, CANX, CAP1, CAPN10, CAPRIN1, CAPRIN2, CARD14, CARHSP1, CARS2, CARTPT, CASP3, CASP7,
CASTOR1, CAT, CATSPER1, CATSPER2, CATSPER4, CATSPERT, CBARP, CBFA2T3, CBLN4, CBR1, CBS, CBX3, CBX5, CBY1, CC2D1A, CCDC117, CCDC13, CCDC154, CCDC166, CCDC18, CCDC180, CCDC187, CCDC33, CCDC38, CCDC47,
CCDC62, CCDC71L, CCDC78, CCDC97, CCK, CCKAR, CCL1, CCL21, CCL24, CCL5, CCN2, CCNB1, CCNB2, CCND2, CCND3, CCNG1, CCNL1, CCNQP1, CCNY, CCP110, CCR8, CCSAP, CCT3, CCT7, CCT8,
CD151, CD164, CD19, CD24, CD247, CD248, CD2BP2, CD300A, CD300LB, CD300LD, CD34, CD46, CD47, CD48, CD55, CD6, CD68, CD81, CD84, CDC20, CDC25B, CDC37L1, CDC42, CDC42BPG, CDC42EP2,
CDC42EP4, CDC42SE1, CDC45, CDC7, CDCA2, CDCP2, CDH23, CDH24, CDH4, CDH7, CDHR3, CDK11B, CDK12, CDK13, CDK14, CDK15, CDK16, CDK5R1, CDK5RAP3, CDK6, CDK8, CDKL4, CDKL5, CDKN1A, CDKN1B,
CDKN1C, CDKN3, CDPF1, CDS2, CDX2, CEACAM18, CEBPB, CEBPE, CEL, CELF4, CELSR2, CENATAC, CENPA, CENPT, CENPW, CEP104, CEP126, CEP164, CEP19, CEP295, CEP350, CEP57, CEP68, CEP85, CEP95,
CERK, CERS1, CERS2, CERT1, CFAP184, CFAP20, CFAP221, CFAP300, CFAP90, CFD, CFL1, CGRRF1, CHAD, CHCHD2, CHCHD7, CHD3, CHD4, CHD5, CHEK2, CHID1, CHKB, CHML, CHMP2A, CHMP6, CHPF,
CHRAC1, CHRM1, CHRNA4, CHRNB2, CHRNE, CHRNG, CHST12, CHST13, CHST14, CHST15, CHTF18, CHTOP, CHUK, CIART, CIB2, CIC, CILK1, CILP2, CIMAP2, CIPC, CIRBP, CISD2, CISD3, CIT, CITED2,
CKS2, CLCA2, CLCA4, CLCN3, CLCN4, CLCNKB, CLDN15, CLDN23, CLDN3, CLDN4, CLDN5, CLDN7, CLDND2, CLHC1, CLIC1, CLIC3, CLINT1, CLK1, CLK4, CLN5, CLN8, CLNS1A, CLPP, CLTC, CMAS,
CMIP, CMTM1, CMTM3, CMTR1, CNBD2, CNBP, CNFN, CNGA1, CNGA4, CNIH2, CNNM2, CNOT1, CNOT6, CNOT6L, CNOT8, CNPPD1, CNST, CNTROB, COA4, COA5, COA6, COASY, COG3, COL6A6, COMMD1,
COMMD4, COPRS, COPS3, COPS5, COPS8, COQ10A, COQ6, CORO1B, CORO6, COTL1, COX10, COX11, COX14, COX15, COX18, COX20, COX4I1, COX5A, COX6B2, CPEB2, CPLANE1, CPNE6, CPNE9, CPOX, CPSF1,
CPSF2, CPSF6, CPSF7, CPT1A, CPT1C, CPTP, CR1L, CRACR2A, CRADD, CRAT, CRCP, CREBL2, CREBZF, CREG1, CRELD2, CRIP1, CRIP2, CRK, CRLF1, CRPPA, CRTC1, CRTC2, CRY2, CRYBA4, CRYBB1,
CRYBB3, CRYGD, CSDE1, CSF2RA, CSF2RB, CSF3, CSGALNACT2, CSNK1G2, CSPP1, CSRNP1, CSRNP2, CSRP1, CST3, CSTF1, CTBP1, CTBS, CTDNEP1, CTDP1, CTDSPL, CTDSPL2, CTH, CTNNB1, CTRB1, CTRC, CTRL,
CTSC, CTSZ, CTTN, CTU2, CTXN1, CUL4A, CUL5, CUTA, CUTC, CWC27, CX3CR1, CXCL8, CXCR4, CXorf38, CXXC1, CYB561D2, CYB5A, CYB5D1, CYB5D2, CYC1, CYCS, CYGB, CYP11B1, CYP11B2, CYP26C1,
CYP27A1, CYP2U1, CYP3A5, CYP51A1, CYREN, CYRIA, CYSRT1, CYTH1, D2HGDH, DAAM1, DAGLA, DALRD3, DAND5, DAP3, DAPP1, DARS1, DAZAP2, DAZL, DBH, DBN1, DBNDD2, DBNL, DCAF10, DCAF6, DCAF7,
DCAF8, DCC, DCK, DCP1B, DCTN4, DCTN6, DCUN1D2, DCXR, DDIAS, DDIT3, DDIT4, DDN, DDX10, DDX17, DDX21, DDX23, DDX39A, DDX39B, DDX3X, DDX42, DDX43, DDX46, DDX5, DDX54, DDX56,
DDX6, DECR2, DEDD2, DEF6, DEF8, DEFB128, DENND10, DENND1A, DENND4A, DENND4B, DENND6A, DENND6B, DENR, DEPDC1B, DEPTOR, DERA, DERL1, DESI1, DFFB, DGAT1, DGCR2, DGKE, DGKZ, DGUOK, DHPS,
DHRS11, DHRS4, DHX33, DHX40, DHX9, DIAPH1, DIO3, DIO3OS, DIPK2B, DIXDC1, DLX1, DMAC2L, DMP1, DNAAF2, DNAH17, DNAJA1, DNAJA3, DNAJA4, DNAJB12, DNAJB14, DNAJB2, DNAJB4, DNAJB6, DNAJC11, DNAJC19,
DNAJC7, DNAJC8, DNAJC9, DNASE1, DNASE1L2, DNASE1L3, DNASE2, DND1, DNM1L, DNM2, DOCK1, DOCK2, DOCK6, DOCK9, DOHH, DOK2, DOK3, DOLK, DOLPP1, DOP1B, DPEP3, DPH7, DPP4, DPP8, DPY30,
DQX1, DRAP1, DRC3, DRC8, DRD4, DROSHA, DSTN, DTD1, DTD2, DTX3, DTYMK, DUS3L, DUSP1, DUSP10, DUSP15, DUSP2, DUSP21, DUSP28, DUSP5, DUSP6, DVL1, DVL2, DYM, DYNC1LI1, DYNLL1,
DYNLT1, DYRK1A, DYRK2, DYRK3, E2F3, E4F1, EAF1, EAPP, EBAG9, EBF4, EBPL, ECE1, ECHS1, ECI1, EDC4, EDEM3, EEF1A1, EEF1AKMT3, EEF2, EFNA3, EGFL7, EGFL8, EGR1, EGR2, EHD1,
EHD4, EIF1, EIF1AX, EIF2AK1, EIF2AK3, EIF2B1, EIF2B4, EIF3A, EIF3D, EIF3H, EIF4A1, EIF4A2, EIF4EBP1, EIF4EBP2, EIF4EBP3, EIF4G2, EIF5, EIF5A, ELAC2, ELF1, ELFN2, ELK1, ELK4, ELL, ELL2,
ELMO3, ELOVL1, ELOVL3, ELP5, ELP6, EMC4, EMC8, EMC9, EMID1, EMILIN2, EML3, ENDOD1, ENDOG, ENGASE, ENO3, ENOPH1, ENPEP, ENPP4, ENPP5, ENPP7, ENTPD6, ENTREP3, EP300, EPB41, EPB41L1,
EPC1, EPC2, EPHB6, EPHX3, EPN1, EPOR, EPRS1, EPS15L1, ERAL1, ERBIN, ERCC4, ERCC6L2, ERFE, ERH, ERLIN1, ERMAP, ERMARD, ERMP1, ERO1A, ERP29, ESPN, ESPNL, ESRP2, ESRRA, ESYT1,
ESYT2, ESYT3, ETAA1, ETFB, ETNK1, ETNK2, ETS2, ETV3, EVA1B, EVA1C, EVPL, EWSR1, EXD2, EXOC6, EXOC6B, EXOC7, EXOC8, EXOSC1, EXOSC6, EXOSC7, EYA3, F10, F2, F2R, F2RL3,
F5, F7, FAAP100, FADD, FADS2, FADS3, FADS6, FAF1, FAHD1, FAM117A, FAM117B, FAM120C, FAM131A, FAM161B, FAM162A, FAM171A2, FAM174A, FAM174C, FAM187B, FAM199X, FAM209B, FAM20C, FAM216A, FAM219B, FAM222A,
FAM222B, FAM227A, FAM227B, FAM228A, FAM43A, FAM50A, FAM53A, FAM53C, FAM76B, FAM78A, FAM89B, FAR1, FARP2, FARS2, FARSA, FASN, FAU, FBH1, FBLL1, FBXL14, FBXL15, FBXL17, FBXL19, FBXL20, FBXL22,
FBXL4, FBXL6, FBXL9P, FBXO11, FBXO21, FBXO22, FBXO24, FBXO3, FBXO33, FBXO34, FBXO48, FBXO9, FBXW8, FBXW9, FCER2, FCGR1A, FDX2, FDXR, FECH, FEM1A, FEM1B, FEM1C, FERMT1, FERMT3, FES,
FFAR1, FFAR3, FGD3, FGD4, FGD5, FGF11, FGF18, FGF22, FGFBP1, FGFR1OP2, FHIP1A, FHIP2B, FICD, FIG4, FJX1, FKBP5, FLACC1, FLCN, FLNB, FLOT1, FLVCR1, FMC1, FMO5, FNDC10, FNDC9,
FOCAD, FOXJ1, FOXK2, FOXRED2, FOXS1, FPGS, FRAT1, FRAT2, FSCN1, FSCN2, FSCN3, FTL, FTO, FTSJ3, FUBP1, FUS, FUT4, FUT8, FUT9, FXYD2, FXYD6, FZD2, FZD5, FZD7, FZD9,
FZR1, G3BP1, GABARAP, GABBR1, GABPB2, GADD45A, GADD45B, GADD45G, GADD45GIP1, GAL, GAL3ST1, GAL3ST2, GALE, GALK1, GALNS, GALNT10, GALNT15, GALNT6, GALP, GALR1, GALR2, GALR3, GANAB, GAPDH, GAR1,
GARIN5B, GARS1, GART, GAS2L1, GAS5, GATA1, GATC, GCAT, GCLC, GCLM, GCM2, GCNT7, GDF1, GDF2, GDI1, GDPD1, GEMIN4, GEN1, GFAP, GFI1B, GFPT1, GGA2, GGCT, GGCX, GGNBP2,
GGT5, GGTA1P, GHRHR, GHSR, GIGYF2, GIN1, GIP, GIPC3, GJB4, GJD3, GK5, GLCE, GLG1, GLO1, GLRX5, GLS, GLUL, GLYCTK, GM2A, GMFG, GMIP, GMPPB, GMPR2, GMPS, GNA13,
GNA15, GNAI3, GNAT1, GNB1L, GNG3, GNG7, GNL1, GNL3, GNMT, GOLGA1, GOSR2, GP1BA, GPAA1, GPAM, GPATCH3, GPBAR1, GPBP1L1, GPD2, GPHN, GPN2, GPN3, GPR132, GPR135, GPR137B, GPR142,
GPR146, GPR151, GPR152, GPR155, GPR157, GPR179, GPR183, GPR19, GPR20, GPR3, GPR31, GPR6, GPR88, GPRIN1, GPS1, GPS2, GPSM1, GPT, GPX1, GPX4, GPX6, GRAMD1A, GRAMD2A, GRAMD4, GRAP2,
GRB2, GRIN1, GRIN2B, GRINA, GRK5, GRM2, GSAP, GSDMA, GSE1, GSK3A, GSK3B, GSPT1, GSTCD, GSTO1, GSTP1, GSTT4, GSTZ1, GTF2A1, GTF2F1, GTF2H3, GTF2H5, GTF2I, GTF3C6, GTPBP2, GTPBP6,
GUCA2A, GUCY1A2, GUK1, GXYLT1, GYPA, GZF1, GZMM, H1-0, H1-1, H1-2, H1-3, H1-4, H1-5, H1-8, H2AC1, H2AC11, H2AC12, H2AC13, H2AC14, H2AC15, H2AC20, H2AC21, H2AC25, H2AC4, H2AC6,
H2AC7, H2AC8, H2AJ, H2AX, H2AZ1, H2BC1, H2BC11, H2BC12, H2BC13, H2BC14, H2BC15, H2BC17, H2BC21, H2BC26, H2BC27P, H2BC3, H2BC4, H2BC6, H2BC7, H2BC8, H2BC9, H2BP2, H3-3A, H3-3B, H3C1,
H3C10, H3C11, H3C2, H3C3, H3C4, H3C6, H3C7, H3C8, H4C1, H4C11, H4C12, H4C13, H4C14, H4C16, H4C2, H4C3, H4C4, H4C6, H4C8, H4C9, HACL1, HADH, HADHA, HADHB, HAGH,
HAGHL, HAL, HAPSTR1, HAS1, HAUS2, HAX1, HBB, HBEGF, HBP1, HBQ1, HCN2, HCN3, HCRTR1, HDAC2, HDAC5, HDAC7, HDDC2, HDDC3, HDGF, HDHD2, HDHD3, HDLBP, HEATR3, HEATR5A, HEBP1,
HECW1, HELB, HELZ2, HERC1, HERC2, HERPUD1, HERPUD2, HES6, HEXB, HEXIM1, HEXIM2, HGFAC, HIF1A, HIF3A, HIGD1A, HILPDA, HINT1, HIPK1, HIPK3, HIRA, HIVEP1, HJURP, HJV, HK3, HLA-A,
HLA-DMA, HLA-F, HLF, HM13, HMBS, HMG20A, HMGA1, HMGB1, HMGB3, HMGCL, HMGN5, HMOX2, HNRNPA0, HNRNPA1, HNRNPA2B1, HNRNPA3, HNRNPAB, HNRNPC, HNRNPDL, HNRNPF, HNRNPH1, HNRNPK, HNRNPL, HNRNPLL, HNRNPM,
HNRNPU, HNRNPUL1, HNRNPUL2, HOMER1, HOXC10, HOXC9, HOXD13, HPCA, HPCAL1, HPF1, HPS1, HPS6, HRAS, HRC, HRH4, HS1BP3, HS3ST2, HSCB, HSD11B1, HSD11B2, HSD17B13, HSD17B2, HSD17B4, HSD17B8, HSD3B7,
HSF4, HSP90AA1, HSPA2, HSPA4L, HSPA5, HSPA8, HSPA9, HSPB6, HSPB9, HSPBAP1, HSPD1, HSPE1, HSPH1, HTR1A, HTR1D, HTR4, HTR5A, HTT, HUWE1, HYAL2, HYAL3, HYCC1, HYLS1, HYOU1, IBA57,
IBTK, ICA1, ICAM1, ICAM4, ICAM5, ICMT, ID1, IDH2, IDUA, IER2, IER3, IER3IP1, IER5, IFI30, IFI35, IFI44L, IFITM2, IFITM5, IFNA4, IFNAR1, IFNAR2, IFRD1, IFRD2, IFT80, IGFALS,
IGFBP1, IGFBP4, IGFBP6, IKBIP, IKBKE, IKZF1, IL10RA, IL17RC, IL18R1, IL20, IL27, IL40, IL4I1, IL9R, ILF3, ILK, IMMT, IMPACT, IMPDH2, INAFM1, INF2, ING1, ING2, ING3, ING5,
INKA1, INO80, INPP5D, INPP5F, INPP5J, INSIG1, INSM2, INSR, INTS11, INTS12, INTS13, INTS6, INTS6L, IPMK, IPO13, IPO5, IPO7, IQCC, IQCF5, IRAK4, IRF1, IRF2BP2, IRF2BPL, IRF7, IRF9,
IRGQ, IRS1, IRS2, ISCA1, ISCU, ISG15, ISG20, ISG20L2, ISLR, IST1, ISY1, ITFG2, ITGA11, ITGA2B, ITGA4, ITGB1, ITGB3, ITGB7, ITIH3, ITIH4, ITM2A, ITM2B, ITPK1, ITPR1, ITPR3,
ITPRID1, ITPRIP, ITPRIPL2, IVNS1ABP, IZUMO1, IZUMO4, JADE1, JADE2, JAG2, JAK1, JAML, JMJD6, JMJD8, JOSD1, JPT1, JRK, JSRP1, JUNB, JUND, JUP, KANK2, KANK3, KANSL1, KANSL1L, KANSL2,
KAT2A, KAT2B, KAT6B, KAT7, KAT8, KATNAL1, KAZALD1, KBTBD11, KBTBD13, KBTBD3, KBTBD6, KBTBD7, KCNE2, KCNG1, KCNIP1, KCNJ11, KCNJ12, KCNK18, KCNK3, KCNK4, KCNK5, KCNK7, KCNN4, KCNQ3, KCNRG,
KCTD2, KCTD7, KCTD9, KDELR1, KDM2A, KDM5B, KDM6A, KDM7A, KDSR, KEAP1, KHDC4, KHK, KHSRP, KIAA1755, KIDINS220, KIF16B, KIF1A, KIF21B, KIF26A, KIF3B, KIF9, KIFC1, KISS1R, KL, KLF1,
KLF10, KLF11, KLF13, KLF16, KLHDC2, KLHDC9, KLHL11, KLHL17, KLHL18, KLHL21, KLHL22, KLHL24, KLHL34, KLHL42, KLHL7, KLK3, KMT2C, KMT2E, KNDC1, KNG1, KNL1, KNSTRN, KPNA2, KPNB1, KRI1,
KRT20, KRT6B, KRT7, KRT77, KRT9, KRTAP1-3, KRTAP1-4, KRTAP1-5, KRTAP10-10, KRTAP10-4, KRTAP10-7, KRTAP12-1, KRTAP12-2, KRTAP13-2, KRTAP16-1, KRTAP2-1, KRTAP2-4, KRTAP3-1, KRTAP3-2, KRTAP3-3, KRTAP4-1, KRTAP4-3, KRTAP4-4, KRTAP4-7, KRTAP4-8,
KRTAP4-9, KRTAP5-1, KRTAP5-5, KRTAP9-1, KRTAP9-3, KRTAP9-9, KRTCAP2, KRTCAP3, KTI12, L2HGDH, L3MBTL3, LACTB2, LACTBL1, LAIR1, LAMA4, LAMC1, LAMP1, LAMTOR1, LAMTOR3, LAMTOR4, LANCL2, LAPTM5, LARP1B, LARP6, LAS1L,
LAT, LCAT, LCE1B, LCE1E, LCMT2, LCP2, LCTL, LDAH, LDB1, LDHA, LDHAL6B, LDLR, LEFTY1, LEMD2, LENEP, LENG1, LENG8, LENG9, LEPROT, LETM2, LFNG, LGALS8, LGALS9, LGI3, LGI4,
LIAT1, LIF, LIG1, LILRB3, LIMD1, LIMD2, LIN52, LIN7B, LINGO4, LMLN, LMNA, LMNB2, LMNTD2, LMO7, LMTK3, LNPEP, LNPK, LOC100130705, LOC100132146, LOC101929469, LOC646862, LOC648044, LONP2, LPAR2, LPCAT4,
LRCOL1, LRIT3, LRP10, LRRC1, LRRC14B, LRRC20, LRRC24, LRRC3C, LRRC4, LRRC40, LRRC41, LRRC45, LRRC47, LRRC56, LRRC57, LRRC59, LRTM2, LRTOMT, LSR, LSS, LTA4H, LTAP1, LTB, LTB4R, LTC4S,
LUC7L, LUC7L2, LY6G5B, LY6G6E, LY6G6F, LYAR, LYL1, LYPD2, LYPLA2, LYRM2, LYRM4, LYRM9, LYSMD1, LZTS2, MACIR, MAD2L1, MAD2L1BP, MADD, MAEA, MAF1, MAFF, MAGEB3, MAGOH, MALAT1, MAML3,
MAN1A1, MAN1A2, MAN1B1, MAN1C1, MAN2B1, MAN2C1, MANBA, MANBAL, MANF, MAP1LC3B, MAP2K2, MAP2K3, MAP3K10, MAP3K11, MAP3K14, MAP3K2, MAP3K4, MAP3K7, MAP4K5, MAP7D1, MAPDA, MAPK1, MAPK14, MAPK6, MAPKAP1,
MAPKAPK5, MARCHF3, MARCHF6, MARCHF7, MARCKSL1, MARK3, MARS1, MARS2, MAS1, MAST1, MASTL, MAT2A, MATCAP1, MATCAP2, MATR3, MAU2, MAX, MAZ, MBD3, MBD3L2, MBD5, MBD6, MBLAC2, MBP, MBTD1,
MBTPS1, MC1R, MC3R, MCCC2, MCL1, MCM4, MCOLN1, MCPH1, MCRIP1, MCTS2, MCUR1, MDFI, MDM2, ME2, MED10, MED15, MED17, MED21, MED22, MED28, MED30, MED31, MED9, MEF2A, MEF2D,
MEGF9, MELTF, MEPCE, MESD, METAP1D, METRNL, METTL16, METTL23, METTL26, METTL6, MEX3D, MFAP2, MFNG, MFSD11, MFSD12, MFSD2B, MGAT1, MGAT4B, MGME1, MGST2, MICALL2, MICOS13, MID1IP1, MIDN, MIER3,
MIF, MIMS1, MIMS2, MINDY1, MINDY2, MINPP1, MIR106B, MIR1247, MIR1249, MIR126, MIR132, MIR138-1, MIR142, MIR144, MIR149, MIR150, MIR17, MIR17HG, MIR187, MIR18A, MIR191, MIR192, MIR194-2, MIR199B, MIR19A,
MIR202, MIR203A, MIR20A, MIR21, MIR212, MIR219A1, MIR25, MIR26B, MIR3065, MIR32, MIR324, MIR337, MIR338, MIR345, MIR378B, MIR423, MIR425, MIR449A, MIR449B, MIR449C, MIR451A, MIR486-1, MIR491, MIR568, MIR670,
MIR671, MIR711, MIR770, MIR802, MIR876, MIR877, MIR92A1, MIR93, MIRLET7B, MIRLET7I, MIX23, MKRN1, MLEC, MLLT10, MLLT11, MLPH, MLST8, MLX, MLYCD, MMAB, MMACHC, MMADHC, MMP11, MMP20, MNT,
MOB1B, MOB2, MOB3A, MOB4, MOBP, MOCS1, MOGS, MON1A, MORF4L1, MORN4, MOSPD1, MOV10, MPC1, MPC2, MPDU1, MPHOSPH9, MPLKIP, MPP2, MPP7, MRE11, MRGPRD, MRI1, MRNIP, MTARC2, MTNAP1,
MTRFR, MYG1, NAXE, NIBAN1, NIBAN3, NOCT, NSG2, ODAD3, OGA, PHAF1, PHETA2, PLPPR1, POLR1G, PRMT2IP, PRXL2A, PRXL2C, PSME3IP1, QNG1, QTGAL, RACK1, RELCH, RETREG2, REX1BD, RIOX2, RIPOR1,
RMC1, RUMY1, SACK1E, SACK1G, SGF29, SHISAL1, SIRAL1, SLC33A2, SLC49A4, SLC71A1, SLC75A1, SLF2, SNHG14, SPATA31G1, SPMAP1, SPMIP6, TAFA5, TAMALIN, TEDC1, TEDC2, TEKTIP1, TENT5C, TIMM29, TLE5, TLNRD1,
TMEM250, TMEM267, TRMO, TSLIG2, TSLIG3B, TSLIG3C, TSPOAP1, UQCC4, UQCC6, VCF1, VPS26C, VPS35L, WASHC4, XTBD1, ZSWIM9

Gene set: POLR2AphosphoS5_MEL cell line_mm9_2
